# nuclear RNA-directed RNA polymerase complex

Organism: Bos taurus
Source: Gene Ontology annotations
Aspect: cellular component
Evidence codes: IBA biological aspect of ancestor

A complex required for RNAi mediated heterochromatin assembly. In S. pombe this contains RNA-directed RNA polymerase, a putative helicase and a protein containing a pap25 associated domain.

Genes annotated directly (1):
- ZNFX1 (zinc finger NFX1-type containing 1): part of, IBA

Identifier: GO:0031380
Synonyms: RDRC
Parent terms: is a RNA-directed RNA polymerase complex; is a nuclear protein-containing complex
